# Vogt-Koyanagi-Harada disease

Organism: Rattus norvegicus
Source: Rat Genome Database disease ontology annotations
Evidence codes: ISO sequence orthology

An autoimmune disease that is caused by T helper cell mediated autoimmune attack of melanocytes resulting in inflammation of the inside of the eye, whitening of hair, skin pigment loss, and meningitis.

Genes annotated directly (7):
- Ifng (interferon gamma): ISO PMID:21334264
- Itgb2 (integrin subunit beta 2): ISO PMID:21297967
- RT1-Ba (RT1 class II, locus Ba): susceptibility, ISO PMID:11835809
- RT1-Bb (RT1 class II, locus Bb): ISO PMID:17605936 | susceptibility, ISO PMID:19176112
- RT1-Db1 (RT1 class II, locus Db1): ISO PMID:10527396; ISO PMID:15603876 | susceptibility, ISO PMID:20216938; ISO PMID:9548078
- Stat4 (signal transducer and activator of transcription 4): ISO PMID:20438790
- Tnf (tumor necrosis factor): ISO PMID:21334264

Identifier: DOID:12297
Synonyms: Harada's disease; uveomeningoencephalitic syndrome; uveomeningoencephalitides; Uveomeningoencephalitis; VKH Syndrome; VKH Syndrome (Vogt Koyanagi Harada)
Parent terms: is a autoimmune disease of skin and connective tissue; is a uveitis; is a syndrome; is a autoimmune disease of the nervous system
